Organism: Danio rerio
Source: Alliance of Genome Resources disease annotations
Evidence codes: IEA electronic annotation

Associated genes (1):
- gatb (glutamyl-tRNA amidotransferase subunit B): implicated via orthology, IEA based on GATB (Hsa)

Disease: combined oxidative phosphorylation deficiency 41
A combined oxidative phosphorylation deficiency that has material basis in homozygous or compound heterozygous mutation in the GATB gene on chromosome 4q31.3.
Identifier: DOID:0112119
Synonyms: COXPD41; GATB-RELATED CONDITION
Parent terms: is a autosomal recessive disease; is a combined oxidative phosphorylation deficiency
